Organism: Homo sapiens
Source: Enrichr library lncHUB lncRNA Co-Expression
Set type: genes whose expression correlates most with the named gene across public RNA-seq samples
Resource: https://amp.pharm.mssm.edu/lnchub/

Genes (100):
MON2, LRRC8C, LRTM3, SLC16A7, THAP2, PAGE5, S100PBP, KLHL33, RUNX2, LAMA2, ATAD5, CLEC4C, CT47A7, CGB1, ZGRF1, CTDSP2, RAB8B, TAAR2, CT47A12, SPDYE5, DDHD1, ST3GAL2, FAM186A, LPAR4, CD160,
TRIL, ZNF808, CT47A4, SPDYE9, CT47B1, TUBA3C, ITM2A, KCNMB4, CEP57L1, CEP152, SRPX, SPDYE16, CT47A2, CT47A1, EXOC1L, POU5F2, PPP4R3C, FMR1NB, CD248, APAF1, HMBOX1, CT47A10, TCF21, AGO3, USP15,
MPHOSPH9, SYCP2L, TNRC6B, CT47A11, CT47A6, HBE1, ZNF383, DYRK2, CFD, LRRC72, TCEANC2, SPDYE1, ATXN3, TERB1, ZNF26, CGB8, OR2T35, TEX29, CT47A8, CCDC28A-AS1, SLC60A2, CEP85L, CT47A5, CGB5, LAMA4,
IRF8, CT47A9, PAGE3, CGB2, XAGE5, TAAR9, CT47A3, CNOT2, CENPL, TBC1D15, DPT, OR2T11, CCDC18, ANKAR, PAGE2B, HELB, OR2T2, OR6C65, MMS22L, TACR3, CGB3, ZNF546, TAAR8, PANX3, MGAT4D

Gene set: LINC01692
